Organism: Sus scrofa
Source: Gene Ontology annotations
Aspect: biological process
Evidence codes: IBA biological aspect of ancestor

Genes annotated directly (2):
- SLC18A2 (solute carrier family 18 member A2): involved in, IBA
- SLC18A1 (solute carrier family 18 member A1): involved in, IBA

GO term: aminergic neurotransmitter loading into synaptic vesicle
The active transport of aminergic neurotransmitters into a synaptic vesicle. This import is fuelled by an electrochemical gradient across the vesicle membrane, established by the action proton pumps.
Identifier: GO:0015842
Parent terms: is a amine transport; is a neurotransmitter loading into synaptic vesicle
